Organism: Homo sapiens
Source: Enrichr library PFOCR Pathways 2023
Set type: genes read from a pathway figure of a published paper
Resource: https://pfocr.wikipathways.org/

Genes (19):
ACLY, ELL, ERBB2, GCK, GLS, IDE, LDHA, MDH1, MET, MYC, OGDH, PFKFB2, PKM, PTEN, SIRT3, SIRT6, SLC16A3, SLC1A5, TIGAR

Gene list: PMC6030166 F8
Study: PMC6030166
